Disease: Exercise-induced rhabdomyolysis
Species: Homo sapiens
Database: DisGeNET, all sources
UMLS: C4021526
Class: Finding

Score 0.1 to 0.3 (6):
- ACADL (acyl-CoA dehydrogenase long chain)
- ACADVL (acyl-CoA dehydrogenase very long chain)
- CACNA1S (calcium voltage-gated channel subunit alpha1 S)
- DMD (dystrophin)
- PYGM (glycogen phosphorylase, muscle associated)
- RYR1 (ryanodine receptor 1)
